Structure: nose (part 3 of 3)
Species: Mus musculus
Database: Alliance of Genome Resources curated wild-type expression
Identifier: EMAPA:16542
Parent terms: is a sensory organ; part of head; part of olfactory system
Child terms with annotated genes: olfactory placode (183); nasal process (395); nasal pit (3199); nasal cavity (3287); nasal septum (398); vomeronasal organ (472); nasopharynx (51); naris (474); nasal capsule (78); nasal meatus (4); nasal mesenchyme (213); nasal epithelium (3298); olfactory migratory mass (13); nasal cartilage (51)
Aspect: anatomical structure
Further genes annotated only to more specific terms: 2676

Genes expressed here, continued:
- Pcdh9: (TS22, RNA in situ) PMID:14681479
- Pcdha: (TS22, RNA in situ) PMID:14681479
- Pcdhg: (TS22, RNA in situ) PMID:14681479
- Pck2: (TS22, RNA in situ) PMID:14681479
- Pcna: (TS28, immunohistochemistry) PMID:16061694
- Pcsk1: (TS22, RNA in situ) PMID:14681479
- Pcx: (TS22, RNA in situ) PMID:14681479
- Pcyt1b: (TS22, RNA in situ) PMID:14681479
- Pcyt2: (TS22, RNA in situ) PMID:14681479
- Pde1a: (TS22, RNA in situ) PMID:14681479
- Pde1b: (TS22, RNA in situ) PMID:14681479
- Pde1c: (TS22, RNA in situ) PMID:14681479
- Pde3b (phosphodiesterase 3B, cGMP-inhibited): (TS22, RNA in situ) PMID:14681479
- Pde4a: (TS22, RNA in situ) PMID:14681479
- Pde4b: (TS22, RNA in situ) PMID:14681479
- Pde4dip: (TS22, RNA in situ) PMID:14681479
- Pde5a: (TS22, RNA in situ) PMID:14681479
- Pde6d: (TS22, RNA in situ) PMID:14681479
- Pde7a: (TS22, RNA in situ) PMID:14681479
- Pde7b: (TS22, RNA in situ) PMID:14681479
- Pde8b: (TS22, RNA in situ) PMID:14681479
- Pde9a (phosphodiesterase 9A): (TS22, RNA in situ) PMID:14681479
- Pdgfc: (TS20, RNA in situ) PMID:11744381; (TS20, immunohistochemistry) PMID:11744381; 1 more
- Pdha1: (TS22, RNA in situ) PMID:14681479
- Pdhb: (TS22, RNA in situ) PMID:14681479
- Pdhx: (TS22, RNA in situ) PMID:14681479
- Pdk1: (TS22, RNA in situ) PMID:14681479
- Pdk3: (TS22, RNA in situ) PMID:14681479
- Pds5a: (TS22, RNA in situ) PMID:14681479
- Per2: (TS22, RNA in situ) PMID:14681479
- Pex14 (peroxisomal biogenesis factor 14): (TS22, RNA in situ) PMID:14681479
- Pfkfb2: (TS22, RNA in situ) PMID:14681479
- Pfkfb3: (TS22, RNA in situ) PMID:14681479
- Pfkl: (TS22, RNA in situ) PMID:14681479
- Pgam1: (TS22, RNA in situ) PMID:14681479
- Pgam2: (TS22, RNA in situ) PMID:14681479
- Pgk1: (TS22, RNA in situ) PMID:14681479
- Pgrmc1: (TS22, RNA in situ) PMID:14681479
- Phb2: (TS22, RNA in situ) PMID:14681479
- Phc1: (TS22, RNA in situ) PMID:14681479
- Phf6: (TS24, immunohistochemistry) PMID:17698420; (TS26, immunohistochemistry) PMID:17698420
- Phgdh: (TS22, RNA in situ) PMID:14681479
- Phyh: (TS22, RNA in situ) PMID:14681479
- Pigf: (TS22, RNA in situ) PMID:14681479
- Pigq: (TS22, RNA in situ) PMID:14681479
- Pik3r3: (TS22, RNA in situ) PMID:14681479
- Pip4k2a: (TS22, RNA in situ) PMID:14681479
- Pip4k2b: (TS22, RNA in situ) PMID:14681479
- Pip5k1a (phosphatidylinositol-4-phosphate 5-kinase, type 1 alpha): (TS22, RNA in situ) PMID:14681479
- Pip5k1c: (TS22, RNA in situ) PMID:14681479
- Pisd: (TS22, RNA in situ) PMID:14681479
- Pitx1: (TS22, RNA in situ) PMID:14681479
- Pkd1: (TS20, RNA in situ) PMID:10781953
- Pkd2: (TS20, RNA in situ) PMID:10781953
- Pkia: (TS22, RNA in situ) PMID:14681479
- Pklr (pyruvate kinase liver and red blood cell): (TS22, RNA in situ) PMID:14681479
- Pkm: (TS22, RNA in situ) PMID:14681479
- Pla2g10: (TS22, RNA in situ) PMID:14681479
- Pla2g12a (phospholipase A2, group XIIA): (TS22, RNA in situ) PMID:14681479
- Pla2g2f: (TS22, RNA in situ) PMID:14681479
- Pla2g4a: (TS22, RNA in situ) PMID:14681479
- Pla2g4e: (TS22, RNA in situ) PMID:14681479
- Plagl1: (TS15, RNA in situ) PMID:16193498
- Plcb3: (TS22, RNA in situ) PMID:14681479
- Plcb4: (TS22, RNA in situ) PMID:14681479
- Plcd3: (TS22, RNA in situ) PMID:14681479
- Plcl2: (TS22, RNA in situ) PMID:14681479
- Pld1: (TS22, RNA in situ) PMID:14681479
- Pld2: (TS22, RNA in situ) PMID:14681479
- Plk1: (TS22, RNA in situ) PMID:14681479
- Plk2: (TS22, RNA in situ) PMID:14681479
- Plpp1: (TS22, RNA in situ) PMID:14681479
- Plxna3: (TS22, RNA in situ) PMID:14681479
- Plxnb1: (TS22, RNA in situ) PMID:14681479
- Plxnb2: (TS22, RNA in situ) PMID:14681479
- Pmel: (TS22, RNA in situ) PMID:14681479
- Pmm2: (TS22, RNA in situ) PMID:14681479
- Pnp: (TS22, RNA in situ) PMID:14681479
- Pnrc1: (TS22, RNA in situ) PMID:14681479
- Podxl: (TS22, RNA in situ) PMID:14681479
- Pola2: (TS22, RNA in situ) PMID:14681479
- Pold1: (TS22, RNA in situ) PMID:14681479
- Pold3: (TS22, RNA in situ) PMID:14681479
- Pole3: (TS22, RNA in situ) PMID:14681479
- Polr2a: (TS22, RNA in situ) PMID:14681479
- Polr2b: (TS22, RNA in situ) PMID:14681479
- Polr2g: (TS22, RNA in situ) PMID:14681479
- Polr2h: (TS22, RNA in situ) PMID:14681479
- Polr2j: (TS22, RNA in situ) PMID:14681479
- Pon1: (TS22, RNA in situ) PMID:14681479
- Por: (TS22, RNA in situ) PMID:14681479; (TS22, western) PMID:10633870
- Ppa1: (TS22, RNA in situ) PMID:14681479
- Ppcdc: (TS22, RNA in situ) PMID:14681479
- Pphln1: (TS19, immunohistochemistry) PMID:19621438
- Ppox: (TS22, RNA in situ) PMID:14681479
- Ppp2ca (protein phosphatase 2 (formerly 2A), catalytic subunit, alpha isoform): (TS22, RNA in situ) PMID:14681479
- Ppt1: (TS22, RNA in situ) PMID:14681479
- Prc1: (TS22, RNA in situ) PMID:14681479
- Prdx1: (TS22, RNA in situ) PMID:14681479
- Prdx2: (TS22, RNA in situ) PMID:14681479
- Prdx6: (TS22, RNA in situ) PMID:14681479
- Prdx6b: (TS22, RNA in situ) PMID:14681479
- Prim1: (TS22, RNA in situ) PMID:14681479
- Prim2: (TS22, RNA in situ) PMID:14681479
- Prkaca: (TS22, RNA in situ) PMID:14681479
- Prkag2: (TS22, RNA in situ) PMID:14681479
- Prkca: (TS22, RNA in situ) PMID:14681479
- Prkcz: (TS22, RNA in situ) PMID:14681479
- Prkn: (TS22, RNA in situ) PMID:14681479
- Prmt2 (protein arginine N-methyltransferase 2): (TS22, RNA in situ) PMID:14681479
- Prpf40a: (TS22, RNA in situ) PMID:14681479
- Prph (peripherin): (TS23, immunohistochemistry) PMID:10842061
- Prune2: (TS22, RNA in situ) PMID:14681479
- Psap: (TS23, immunohistochemistry) PMID:15469878; (TS25, immunohistochemistry) PMID:15469878; 2 more
- Psat1 (phosphoserine aminotransferase 1): (TS22, RNA in situ) PMID:14681479
- Psmb1 (proteasome (prosome, macropain) subunit, beta type 1): (TS23, RNA in situ) PMID:21267068
- Psmc3: (TS22, RNA in situ) PMID:14681479
- Psmd8: (TS23, RNA in situ) PMID:21267068
- Ptbp2: (TS22, RNA in situ) PMID:14681479
- Ptgds: (TS22, RNA in situ) PMID:14681479
- Ptges: (TS22, RNA in situ) PMID:14681479
- Ptgs1: (TS22, RNA in situ) PMID:14681479
- Ptprd: (TS22, RNA in situ) PMID:14681479
- Ptprg: (TS17, knock-in reporter) PMID:16782895; (TS20, knock-in reporter) PMID:16782895
- Ptprm: (TS22, RNA in situ) PMID:14681479; (TS22, RNA in situ) PMID:9510027
- Ptprt: (TS22, RNA in situ) PMID:14681479
- Ptpru: (TS22, RNA in situ) PMID:14681479
- Pygb: (TS22, RNA in situ) PMID:14681479
- Pygl: (TS22, RNA in situ) PMID:14681479
- Qars1: (TS22, RNA in situ) PMID:14681479
- Qdpr: (TS22, RNA in situ) PMID:14681479
- Rad21: (TS22, RNA in situ) PMID:14681479
- Rad54b: (TS22, RNA in situ) PMID:14681479
- Rapgef5: (TS15, RNA in situ) PMID:31163262
- Rara: (TS22, RNA in situ) PMID:14681479
- Rarb: (TS21, RNA in situ) PMID:1966045
- Rars1: (TS22, RNA in situ) PMID:14681479
- Rbm11: (TS22, RNA in situ) PMID:14681479
- Rbm4 (RNA binding motif protein 4): (TS22, RNA in situ) PMID:14681479
- Rbp1 (retinol binding protein 1, cellular): (TS14, immunohistochemistry) PMID:8392461
- Rcan1 (regulator of calcineurin 1): (TS22, RNA in situ) PMID:14681479
- Rdh10: (TS22, RNA in situ) PMID:14681479
- Rdh13: (TS22, RNA in situ) PMID:14681479
- Rec8: (TS22, RNA in situ) PMID:14681479
- Reln: (TS22, RNA in situ) PMID:14681479
- Rev3l: (TS22, RNA in situ) PMID:14681479
- Rfx2: (TS22, RNA in situ) PMID:14681479
- Rfx7: (TS22, RNA in situ) PMID:14681479
- Rgs2: (TS22, RNA in situ) PMID:15661635
- Ripk4 (receptor-interacting serine-threonine kinase 4): (TS15, RNA in situ) PMID:12466855
- Rnaset2a: (TS22, RNA in situ) PMID:14681479
- Rnaset2b: (TS22, RNA in situ) PMID:14681479
- Rnf11: (TS22, RNA in situ) PMID:14681479
- Rnf128: (TS22, RNA in situ) PMID:14681479
- Rnf149: (TS22, RNA in situ) PMID:14681479
- Robo3: (TS22, knock-in reporter) PMID:30881290
- Ror1: (TS22, RNA in situ) PMID:14681479
- Ror2: (TS20, knock-in reporter) PMID:10700181
- Rpe: (TS22, RNA in situ) PMID:14681479
- Rpl21: (TS24, RNA in situ) PMID:20043235
- Rpn1 (ribophorin I): (TS22, RNA in situ) PMID:14681479
- Rpp14 (ribonuclease P 14 subunit): (TS22, RNA in situ) PMID:14681479
- Rpp25: (TS22, RNA in situ) PMID:14681479
- Rps6ka2 (ribosomal protein S6 kinase A2): (TS22, RNA in situ) PMID:14681479
- Rrm1: (TS22, RNA in situ) PMID:14681479
- Rrm2b (ribonucleotide reductase M2 B (TP53 inducible)): (TS22, RNA in situ) PMID:14681479
- Rsph1: (TS22, RNA in situ) PMID:14681479
- Rspo1: (TS20, RNA in situ) PMID:14732490
- Rtn2: (TS22, RNA in situ) PMID:14681479
- Runx1: (TS22, RNA in situ) PMID:14681479; (TS27, knock-in reporter) PMID:12811823
- Runx2 (runt related transcription factor 2): (TS22, immunohistochemistry) PMID:25511173; (TS24, immunohistochemistry) PMID:25511173
- Rxra: (TS24, RNA in situ) PMID:8199055
- Rxrg: (TS22, RNA in situ) PMID:14681479
- Ryk: (TS22, RNA in situ) PMID:14681479
- S100a10: (TS22, RNA in situ) PMID:14681479
- S100b: (TS22, RNA in situ) PMID:14681479
- S1pr2: (TS20, RNA in situ) PMID:18924241
- S1pr3: (TS20, RNA in situ) PMID:18924241
- Sall1: (TS23, RNA in situ) PMID:21267068
- Sat1: (TS22, RNA in situ) PMID:14681479
- Satb1 (special AT-rich sequence binding protein 1): (TS22, RNA in situ) PMID:14681479
- Sbk1: (TS22, RNA in situ) PMID:14681479
- Sbsn: (TS22, RNA in situ) PMID:17330888
- Scaf4: (TS22, RNA in situ) PMID:14681479
- Scd2: (TS22, RNA in situ) PMID:14681479
- Scg2: (TS22, RNA in situ) PMID:14681479
- Scube3: (TS20, knock-in reporter) PMID:20957652
- Sdha: (TS22, RNA in situ) PMID:14681479
- Sdhb: (TS22, RNA in situ) PMID:14681479
- Sdhc: (TS22, RNA in situ) PMID:14681479
- Sdhd: (TS22, RNA in situ) PMID:14681479
- Sec11a: (TS22, RNA in situ) PMID:14681479
- Sec11c (SEC11 homolog C, signal peptidase complex subunit): (TS22, RNA in situ) PMID:14681479
- Sem1: (TS22, RNA in situ) PMID:14681479
- Sema3a: (TS22, RNA in situ) PMID:14681479; (TS20, knock-in reporter) PMID:9331345
- Sema3c: (TS22, RNA in situ) PMID:14681479
- Sema4g: (TS27, RNA in situ) PMID:10495281
- Sema5a: (TS22, RNA in situ) PMID:14681479
- Sema7a: (TS22, RNA in situ) PMID:14681479
- Sephs2: (TS22, RNA in situ) PMID:14681479
- Septin5: (TS22, RNA in situ) PMID:14681479
- Septin7: (TS22, RNA in situ) PMID:14681479
- Sertad4b: (TS22, RNA in situ) PMID:14681479
- Setd5: (TS22, RNA in situ) PMID:14681479
- Setdb2: (TS22, RNA in situ) PMID:14681479
- Sfn: (TS22, RNA in situ) PMID:14681479
- Sfrp1: (TS22, RNA in situ) PMID:14681479
- Sfrp2: (TS23, RNA in situ) PMID:9739103
- Sgk3: (TS22, RNA in situ) PMID:14681479
- Sgpl1: (TS22, RNA in situ) PMID:14681479
- Sh3bgr: (TS22, RNA in situ) PMID:14681479
- Shox2: (TS23, RNA in situ) PMID:9466998
- Shroom1: (TS22, RNA in situ) PMID:14681479
- Siah1b: (TS22, RNA in situ) PMID:14681479
- Sik1 (salt inducible kinase 1): (TS22, RNA in situ) PMID:14681479
- Six1: (TS17, RNA in situ) PMID:7720577
- Six2: (TS21, RNA in situ) PMID:20515681; (TS22, RNA in situ) PMID:14681479
- Six3: (TS22, RNA in situ) PMID:14681479; (TS15, immunohistochemistry) PMID:16024294
- Slc12a2: (TS22, immunohistochemistry) PMID:26110920
- Slc13a1: (TS22, RNA in situ) PMID:14681479
- Slc14a1: (TS22, RNA in situ) PMID:14681479
- Slc15a2: (TS22, RNA in situ) PMID:14681479
- Slc16a1: (TS22, RNA in situ) PMID:14681479
- Slc19a1: (TS22, RNA in situ) PMID:14681479
- Slc1a5: (TS22, RNA in situ) PMID:14681479
- Slc22a13: (TS22, RNA in situ) PMID:14681479
- Slc22a17: (TS22, RNA in situ) PMID:14681479
- Slc25a3: (TS22, RNA in situ) PMID:14681479
- Slc26a1: (TS22, RNA in situ) PMID:14681479
- Slc26a2: (TS22, RNA in situ) PMID:14681479
- Slc26a7: (TS22, RNA in situ) PMID:14681479
- Slc27a1: (TS22, RNA in situ) PMID:14681479
- Slc27a3 (solute carrier family 27 (fatty acid transporter), member 3): (TS22, RNA in situ) PMID:14681479
- Slc27a6: (TS22, RNA in situ) PMID:14681479
- Slc2a3: (TS21, RNA in situ) PMID:10965149
- Slc30a1: (TS22, RNA in situ) PMID:14681479
- Slc31a1: (TS22, RNA in situ) PMID:11391004; (TS22, RNA in situ) PMID:14681479
- Slc35f2: (TS22, RNA in situ) PMID:14681479
- Slc38a10: (TS22, RNA in situ) PMID:14681479
- Slc38a7: (TS22, RNA in situ) PMID:14681479
- Slc39a3: (TS22, RNA in situ) PMID:14681479
- Slc4a8: (TS22, RNA in situ) PMID:14681479
- Slc6a6: (TS23, RNA in situ) PMID:21267068
- Slc6a8: (TS22, RNA in situ) PMID:14681479
- Slc7a4: (TS22, RNA in situ) PMID:14681479
- Slc8a1: (TS22, RNA in situ) PMID:14681479
- Slc9a1: (TS22, RNA in situ) PMID:14681479
- Slco2a1: (TS22, RNA in situ) PMID:14681479
- Slco4c1: (TS22, RNA in situ) PMID:14681479
- Slfn3: (TS22, RNA in situ) PMID:14681479
- Slit1 (slit guidance ligand 1): (TS20, knock-in reporter) PMID:22912413; (TS22, knock-in reporter) PMID:22912413
- Slit2: (TS22, RNA in situ) PMID:14681479; (TS22, knock-in reporter) PMID:22912413; 2 more
- Slit3: (TS21, RNA in situ) PMID:10349621
- Smad2: (TS17, immunohistochemistry) PMID:12799085; (TS15, immunohistochemistry) PMID:12799085; 1 more
- Smad5: (TS20, RNA in situ) PMID:9076683; (TS15, RNA in situ) PMID:9076683
- Smarca4: (TS22, RNA in situ) PMID:14681479
- Smarca5: (TS22, RNA in situ) PMID:14681479
- Smc1a: (TS22, RNA in situ) PMID:14681479
- Smc2: (TS22, RNA in situ) PMID:14681479
- Smc4: (TS22, RNA in situ) PMID:14681479
- Smim11: (TS22, RNA in situ) PMID:14681479
- Smpd2: (TS22, RNA in situ) PMID:14681479
- Snai1: (TS21, RNA in situ) PMID:1295727; (TS22, RNA in situ) PMID:14681479
- Sned1: (TS22, RNA in situ) PMID:15162516
- Snhg8: (TS22, RNA in situ) PMID:14681479
- Snw1: (TS22, RNA in situ) PMID:14681479
- Snx10: (TS26, immunohistochemistry) PMID:22174188
- Sod1: (TS17, RNA in situ) PMID:17786570; (TS16, RNA in situ) PMID:17786570; 3 more
- Sod2: (TS22, RNA in situ) PMID:14681479
- Son: (TS22, RNA in situ) PMID:14681479
- Sox11: (TS22, RNA in situ) PMID:14681479
- Sox2: (TS22, RNA in situ) PMID:14681479
- Sox4: (TS22, RNA in situ) PMID:14681479
- Sox9: (TS22, RNA in situ) PMID:14681479; (TS16, RNA in situ) PMID:7704017; 2 more
- Sp8: (TS14, RNA in situ) PMID:14526104
- Spag5: (TS22, RNA in situ) PMID:14681479
- Spast: (TS22, RNA in situ) PMID:14681479
- Spdef: (TS22, RNA in situ) PMID:14681479
- Sphk2: (TS22, RNA in situ) PMID:14681479
- Spp1 (secreted phosphoprotein 1): (TS24, RNA in situ) PMID:12135917
- Spred2: (TS21, knock-in reporter) PMID:20882678; (TS19, knock-in reporter) PMID:20882678; 1 more
- Sprr1a: (TS22, RNA in situ) PMID:14681479
- Spry4: (TS22, RNA in situ) PMID:11731251; (TS20, RNA in situ) PMID:11731251; 1 more
- Sptlc3: (TS22, RNA in situ) PMID:14681479
- Srebf1: (TS22, RNA in situ) PMID:14681479
- Srgap3: (TS22, RNA in situ) PMID:14681479
- Srpk1: (TS22, RNA in situ) PMID:14681479
- St6gal1: (TS22, RNA in situ) PMID:14681479
- Stil (Scl/Tal1 interrupting locus): (TS22, RNA in situ) PMID:14681479
- Stk25: (TS22, RNA in situ) PMID:14681479
- Stk26: (TS22, RNA in situ) PMID:14681479
- Stk38: (TS22, RNA in situ) PMID:14681479
- Stmn2 (stathmin-like 2): (TS20, immunohistochemistry) PMID:11226711
- Stmn3: (TS22, RNA in situ) PMID:14681479
- Stmn4: (TS22, RNA in situ) PMID:14681479
- Sucla2 (succinate-Coenzyme A ligase, ADP-forming, beta subunit): (TS22, RNA in situ) PMID:14681479
- Suclg1: (TS22, RNA in situ) PMID:14681479
- Suclg2: (TS22, RNA in situ) PMID:14681479
- Sufu: (TS20, RNA in situ) PMID:10920228
- Sult1e1: (TS22, RNA in situ) PMID:14681479
- Sult2b1: (TS22, RNA in situ) PMID:14681479
- Suox (sulfite oxidase): (TS22, RNA in situ) PMID:14681479
- Supt16: (TS22, RNA in situ) PMID:14681479
- Sv2a (synaptic vesicle glycoprotein 2a): (TS22, RNA in situ) PMID:14681479
- Sv2b: (TS22, RNA in situ) PMID:14681479
- Sv2c: (TS22, RNA in situ) PMID:14681479
- Svop: (TS22, RNA in situ) PMID:14681479
- Syncrip: (TS22, RNA in situ) PMID:14681479
- Syne2: (TS22, RNA in situ) PMID:14681479
- Synj1 (synaptojanin 1): (TS22, RNA in situ) PMID:14681479
- Synj2: (TS22, RNA in situ) PMID:14681479
- Syt1 (synaptotagmin I): (TS22, RNA in situ) PMID:14681479
- Syt11: (TS22, RNA in situ) PMID:14681479
- Syt13: (TS22, RNA in situ) PMID:14681479
- Syt2: (TS22, RNA in situ) PMID:14681479
- Syt4: (TS22, RNA in situ) PMID:14681479
- Syt5: (TS22, RNA in situ) PMID:14681479
- Syt7: (TS22, RNA in situ) PMID:14681479
- Tab2 (TGF-beta activated kinase 1/MAP3K7 binding protein 2): (TS22, RNA in situ) PMID:14681479
- Tacr1: (TS22, RNA in situ) PMID:14681479
- Tacr3: (TS22, RNA in situ) PMID:14681479
- Taf1d: (TS22, RNA in situ) PMID:14681479
- Tars1: (TS22, RNA in situ) PMID:14681479
- Tars3: (TS22, RNA in situ) PMID:14681479
- Tbk1 (TANK-binding kinase 1): (TS22, RNA in situ) PMID:14681479
- Tbr1: (TS22, RNA in situ) PMID:14681479
- Tbx22: (TS21, RT-PCR) PMID:12666195; (TS21, RNA in situ) PMID:12412015; 3 more
- Tbx3 (T-box 3): (TS15, RNA in situ) PMID:7920656
- Tcf12: (TS22, RNA in situ) PMID:14681479
- Tcf4 (transcription factor 4): (TS22, RNA in situ) PMID:14681479
- Tcf7l1: (TS22, RNA in situ) PMID:14681479
- Tcf7l2: (TS22, RNA in situ) PMID:14681479
- Tdh: (TS22, RNA in situ) PMID:14681479
- Tecr: (TS22, RNA in situ) PMID:14681479
- Tenm1: (TS22, RNA in situ) PMID:14681479
- Tenm2 (teneurin transmembrane protein 2): (TS22, RNA in situ) PMID:14681479
- Tenm3: (TS22, RNA in situ) PMID:14681479
- Tert: (TS18, RNA in situ) PMID:9724727
- Tfap2a: (TS23, RNA in situ) PMID:10803593; (TS23, RNA in situ) PMID:7555706; 5 more
- Tfap2b: (TS21, RNA in situ) PMID:7555706
- Tgfb1: (TS23, RNA in situ) PMID:2401212
- Tgfbr1: (TS22, RNA in situ) PMID:14681479
- Tgfbr2: (TS23, RNA in situ) PMID:8541216
- Tgif2: (TS22, RNA in situ) PMID:14681479
- Tgm2: (TS22, RNA in situ) PMID:14681479
- Tgtp1: (TS22, RNA in situ) PMID:14681479
- Tgtp2: (TS22, RNA in situ) PMID:14681479
- Th: (TS26, immunohistochemistry) PMID:18570257
- Thbd: (TS26, immunohistochemistry) PMID:28306049; (TS23, immunohistochemistry) PMID:28306049; 1 more
- Thrsp: (TS22, RNA in situ) PMID:14681479
- Thtpa: (TS22, RNA in situ) PMID:14681479
- Tjp1: (TS27, immunohistochemistry) PMID:8201022; (TS25, immunohistochemistry) PMID:8201022; 2 more
- Tkt: (TS22, RNA in situ) PMID:14681479
- Tle1: (TS22, RNA in situ) PMID:14681479
- Tle3: (TS22, RNA in situ) PMID:14681479
- Tle5: (TS22, RNA in situ) PMID:14681479
- Tmeff1: (TS22, RNA in situ) PMID:14681479
- Tmem131l: (TS22, RNA in situ) PMID:14681479
- Tmem176b: (TS22, RNA in situ) PMID:14681479
- Tmem50b (transmembrane protein 50B): (TS22, RNA in situ) PMID:14681479
- Tmem54: (TS22, RNA in situ) PMID:14681479
- Tmod3: (TS22, RNA in situ) PMID:14681479
- Tmpo: (TS22, RNA in situ) PMID:14681479
- Tnni3: (TS22, RNA in situ) PMID:14681479
- Tnrc6a: (TS22, RNA in situ) PMID:14681479
- Tomm70a: (TS22, RNA in situ) PMID:14681479
- Top2a: (TS22, RNA in situ) PMID:14681479
- Tpi1: (TS22, RNA in situ) PMID:14681479
- Traf4: (TS22, RNA in situ) PMID:14681479
- Trappc10: (TS22, RNA in situ) PMID:14681479
- Trhr: (TS22, RNA in situ) PMID:14681479
- Trim24: (TS26, RNA in situ) PMID:10525195
- Trim25: (TS22, RNA in situ) PMID:14681479
- Trim9: (TS22, RNA in situ) PMID:14681479
- Trip13 (thyroid hormone receptor interactor 13): (TS22, RNA in situ) PMID:14681479
- Trit1: (TS22, RNA in situ) PMID:14681479
- Trp53bp2: (TS22, RNA in situ) PMID:14681479
- Trp53inp1: (TS22, RNA in situ) PMID:14681479
- Trps1: (TS23, RNA in situ) PMID:18054290; (TS24, RNA in situ) PMID:18054290; 4 more
- Tsc22d1: (TS22, RNA in situ) PMID:14681479
- Tspo: (TS22, RNA in situ) PMID:14681479
- Tst: (TS22, RNA in situ) PMID:14681479
- Ttc3: (TS22, RNA in situ) PMID:14681479
- Tubb3 (tubulin, beta 3 class III): (TS27, immunohistochemistry) PMID:15388229; (TS21, immunohistochemistry) PMID:21167960; 2 more
- Tubb4a: (TS22, RNA in situ) PMID:14681479
- Twf1: (TS22, RNA in situ) PMID:14681479
- Txnip: (TS22, RNA in situ) PMID:14681479
- Txnrd1: (TS22, RNA in situ) PMID:14681479
- Tyms: (TS22, RNA in situ) PMID:14681479
- Ube2g2: (TS22, RNA in situ) PMID:14681479
- Ube2k: (TS22, RNA in situ) PMID:14681479
- Ube3b: (TS22, RNA in situ) PMID:14681479
- Ube3c (ubiquitin protein ligase E3C): (TS22, RNA in situ) PMID:14681479
- Ube4b: (TS22, RNA in situ) PMID:14681479
- Ubr4: (TS22, RNA in situ) PMID:14681479
- Uchl1: (TS22, RNA in situ) PMID:14681479
- Uck2: (TS22, RNA in situ) PMID:14681479
- Ucp2: (TS22, RNA in situ) PMID:14681479
- Ugdh (UDP-glucose dehydrogenase): (TS22, RNA in situ) PMID:14681479
- Ugt1a10: (TS22, RNA in situ) PMID:14681479
- Ugt1a2: (TS22, RNA in situ) PMID:14681479
- Ugt1a6a: (TS22, RNA in situ) PMID:14681479
- Ugt1a6b: (TS22, RNA in situ) PMID:14681479
- Ugt2a1: (TS22, RNA in situ) PMID:14681479
- Ugt2a2: (TS22, RNA in situ) PMID:14681479
- Ugt2a3: (TS22, RNA in situ) PMID:14681479
- Ugt2b34: (TS22, RNA in situ) PMID:14681479
- Ulk2: (TS22, RNA in situ) PMID:14681479
- Uncx (UNC homeobox): (TS22, RNA in situ) PMID:14681479
- Upp1: (TS22, RNA in situ) PMID:14681479
- Uqcr11: (TS22, RNA in situ) PMID:14681479
- Uqcrc1: (TS22, RNA in situ) PMID:14681479
- Uqcrh: (TS22, RNA in situ) PMID:14681479
- Urod: (TS22, RNA in situ) PMID:14681479
- Uros: (TS22, RNA in situ) PMID:14681479
- Usp16: (TS22, RNA in situ) PMID:14681479
- Vamp2: (TS22, RNA in situ) PMID:14681479
- Vdac2: (TS22, RNA in situ) PMID:14681479
- Vhl: (TS24, RNA in situ) PMID:8521303
- Vim: (TS22, RNA in situ) PMID:14681479
- Vldlr: (TS22, RNA in situ) PMID:14681479
- Vps18: (TS22, RNA in situ) PMID:14681479
- Vsnl1: (TS21, immunohistochemistry) PMID:22138150; (TS21, RNA in situ) PMID:22138150
- Wnk1: (TS22, RNA in situ) PMID:14681479
- Wnt10a (WNT family member 10A): (TS22, RNA in situ) PMID:14681479
- Wnt10b: (TS22, RNA in situ) PMID:14681479
- Wnt2b: (TS22, RNA in situ) PMID:14681479
- Wnt4: (TS22, RNA in situ) PMID:14681479
- Wnt5b: (TS19, RNA in situ) PMID:18364260
- Wnt6: (TS22, RNA in situ) PMID:14681479
- Wnt7a: (TS22, RNA in situ) PMID:14681479
- Wnt7b: (TS22, RNA in situ) PMID:14681479
- Wnt8a: (TS22, RNA in situ) PMID:14681479
- Wnt9b: (TS19, RNA in situ) PMID:18364260
- Xpo1: (TS22, RNA in situ) PMID:14681479
- Yars1: (TS22, RNA in situ) PMID:14681479
- Ywhae: (TS22, RNA in situ) PMID:14681479
- Ywhag: (TS22, RNA in situ) PMID:14681479
- Ywhah: (TS22, RNA in situ) PMID:14681479
- Zbtb16: (TS22, RNA in situ) PMID:14681479
- Zeb1: (TS19, knock-in reporter) PMID:16598713
- Zeb2: (TS22, RNA in situ) PMID:14681479
- Zfand5: (TS22, RNA in situ) PMID:14681479
- Zfp24: (TS20, RNA in situ) PMID:18096443; (TS19, RNA in situ) PMID:18096443; 5 more
- Zfp423 (zinc finger protein 423): (TS22, RNA in situ) PMID:14681479
- Zfp503: (TS15, RNA in situ) PMID:18351672; (TS22, RNA in situ) PMID:14681479; 2 more
- Zfp516: (TS22, RNA in situ) PMID:14681479
- Zfp655: (TS22, RNA in situ) PMID:14681479
- Zfp788: (TS22, RNA in situ) PMID:14681479
- Zgrf1: (TS22, RNA in situ) PMID:14681479
- Zhx3: (TS22, RNA in situ) PMID:14681479
